Organism: Homo sapiens
Source: Human Phenotype Ontology gene annotations
Further genes annotated only to more specific terms: 335

Genes with this phenotype in their diseases (2):
- SMARCAL1 (SNF2 related chromatin remodeling annealing helicase 1): Schimke immuno-osseous dysplasia (ORPHA:1830, very frequent)
- LMNA (lamin A/C): Familial dilated cardiomyopathy with conduction defect due to LMNA mutation (ORPHA:300751, occasional)

Genes in whose patients this phenotype was looked for and not seen (1):
- IL17RA (interleukin 17 receptor A): immunodeficiency 51 (OMIM:613953, 0/1)

Phenotype: Abnormal lymphocyte physiology
Any anomaly of lymphocyte function.
Identifier: HP:0031409
Parent terms: is a Abnormal cellular physiology; is a Abnormal leukocyte physiology
Child terms with annotated genes: Abnormal B cell physiology (299); Abnormal T cell physiology (94); Abnormal natural killer cell physiology (17); Abnormal lymphocyte proliferation (59)
